Organism: Homo sapiens
Source: Harmonizome dataset HPO Gene-Disease Associations
Set type: phenotype
Association: gene-phenotype associations by mapping disease genes to disease phenotypes
Measurement: association by data aggregation

Genes (147):
- RPL26 (ribosomal protein L26)
- GLI3 (GLI family zinc finger 3)
- RFC2 (replication factor C subunit 2)
- PORCN (porcupine O-acyltransferase)
- FRAS1 (Fraser extracellular matrix complex subunit 1)
- TFAP2A (transcription factor AP-2 alpha)
- UFD1 (ubiquitin recognition factor in ER associated degradation 1)
- PTPN11 (protein tyrosine phosphatase non-receptor type 11)
- BRIP1 (BRCA1 interacting DNA helicase 1)
- SOX11 (SRY-box transcription factor 11)
- RET (ret proto-oncogene)
- NSDHL (NAD(P) dependent 3-beta-hydroxysteroid dehydrogenase NSDHL)
- VANGL1 (VANGL planar cell polarity protein 1)
- RARB (retinoic acid receptor beta)
- FUZ (fuzzy planar cell polarity protein)
- COMT (catechol-O-methyltransferase)
- BRCA2 (BRCA2 DNA repair associated)
- EYA1 (EYA transcriptional coactivator and phosphatase 1)
- KMT2D (lysine methyltransferase 2D)
- PTEN (phosphatase and tensin homolog)
- TBC1D24 (TBC1 domain family member 24)
- SEMA3E (semaphorin 3E)
- SALL1 (spalt like transcription factor 1)
- CCNQ (cyclin Q)
- RAI1 (retinoic acid induced 1)
- PUF60 (poly(U) binding splicing factor 60)
- GDF3 (growth differentiation factor 3)
- SIX1 (SIX homeobox 1)
- PROK2 (prokineticin 2)
- GRIP1 (glutamate receptor interacting protein 1)
- TBX1 (T-box transcription factor 1)
- ARID1B (AT-rich interaction domain 1B)
- CLIP2 (CAP-Gly domain containing linker protein 2)
- FAM111A (FAM111 trypsin like peptidase A)
- JAG1 (jagged canonical Notch ligand 1)
- SLX4 (SLX4 structure-specific endonuclease subunit)
- TP63 (tumor protein p63)
- SMARCA4 (SWI/SNF related BAF chromatin remodeling complex subunit ATPase 4)
- KDM6A (lysine demethylase 6A)
- PIEZO2 (piezo type mechanosensitive ion channel component 2)
- BAZ1B (bromodomain adjacent to zinc finger domain 1B)
- FGFR2 (fibroblast growth factor receptor 2)
- NSMF (NMDA receptor synaptonuclear signaling and neuronal migration factor)
- FGF10 (fibroblast growth factor 10)
- TCTN3 (tectonic family member 3)
- DCHS1 (dachsous cadherin-related 1)
- INSL3 (insulin like 3)
- EVC (EvC ciliary complex subunit 1)
- TBX3 (T-box transcription factor 3)
- RAD51C (RAD51 paralog C)
- BMP4 (bone morphogenetic protein 4)
- ARVCF (ARVCF delta catenin family member)
- FGF17 (fibroblast growth factor 17)
- FANCL (FA complementation group L)
- PDE6D (phosphodiesterase 6D)
- SF3B4 (splicing factor 3b subunit 4)
- SEMA3A (semaphorin 3A)
- FANCG (FA complementation group G)
- PIK3CA (phosphatidylinositol-4,5-bisphosphate 3-kinase catalytic subunit alpha)
- STS (steroid sulfatase)
- STRA6 (signaling receptor and transporter of retinol STRA6)
- FANCB (FA complementation group B)
- ITGA8 (integrin subunit alpha 8)
- FANCC (FA complementation group C)
- PKHD1 (PKHD1 ciliary IPT domain containing fibrocystin/polyductin)
- FREM2 (FRAS1 related extracellular matrix 2)
- WDR19 (WD repeat domain 19)
- FLII (FLII actin remodeling protein)
- GTF2I (general transcription factor IIi)
- SALL4 (spalt like transcription factor 4)
- SHH (sonic hedgehog signaling molecule)
- FGFR3 (fibroblast growth factor receptor 3)
- NIPBL (NIPBL cohesin loading factor)
- RAB40AL (RAB40A like)
- LRP4 (LDL receptor related protein 4)
- HMGA2 (high mobility group AT-hook 2)
- CHD7 (chromodomain helicase DNA binding protein 7)
- B3GLCT (beta 3-glucosyltransferase)
- RNU4ATAC (RNA, U4atac small nuclear)
- GP1BB (glycoprotein Ib platelet subunit beta)
- SMARCB1 (SWI/SNF related BAF chromatin remodeling complex subunit B1)
- REN (renin)
- LHX1 (LIM homeobox 1)
- FANCD2 (FA complementation group D2)
- KCTD1 (potassium channel tetramerization domain containing 1)
- WNT4 (Wnt family member 4)
- MKS1 (MKS transition zone complex subunit 1)
- PROKR2 (prokineticin receptor 2)
- DHCR24 (24-dehydrocholesterol reductase)
- DUSP6 (dual specificity phosphatase 6)
- EVC2 (EvC ciliary complex subunit 2)
- FGF8 (fibroblast growth factor 8)
- ELN (elastin)
- ERCC4 (ERCC excision repair 4, endonuclease catalytic subunit)
- TBX6 (T-box transcription factor 6)
- HOXD13 (homeobox D13)
- PAX1 (paired box 1)
- KISS1R (KISS1 receptor)
- HESX1 (HESX homeobox 1)
- ARX (aristaless related homeobox)
- SOX10 (SRY-box transcription factor 10)
- FANCI (FA complementation group I)
- MUC1 (mucin 1, cell surface associated)
- PALB2 (partner and localizer of BRCA2)
- TACR3 (tachykinin receptor 3)
- MEOX1 (mesenchyme homeobox 1)
- ANOS1 (anosmin 1)
- FANCE (FA complementation group E)
- ROBO2 (roundabout guidance receptor 2)
- NAA10 (N-alpha-acetyltransferase 10, NatA catalytic subunit)
- PHGDH (phosphoglycerate dehydrogenase)
- FANCF (FA complementation group F)
- FANCM (FA complementation group M)
- HNF1B (HNF1 homeobox B)
- PQBP1 (polyglutamine binding protein 1)
- HIRA (histone cell cycle regulator)
- RIPK4 (receptor interacting serine/threonine kinase 4)
- SIX5 (SIX homeobox 5)
- FLRT3 (fibronectin leucine rich transmembrane protein 3)
- GDF6 (growth differentiation factor 6)
- HS6ST1 (heparan sulfate 6-O-sulfotransferase 1)
- RXFP2 (relaxin family peptide receptor 2)
- IL17RD (interleukin 17 receptor D)
- ATRX (ATRX chromatin remodeler)
- ARID1A (AT-rich interaction domain 1A)
- WNT3 (Wnt family member 3)
- SPRY4 (sprouty RTK signaling antagonist 4)
- FEZF1 (FEZ family zinc finger 1)
- LEMD3 (LEM domain containing 3)
- MKKS (MKKS centrosomal shuttling protein)
- SIX6 (SIX homeobox 6)
- LIMK1 (LIM domain kinase 1)
- PAX2 (paired box 2)
- FANCA (FA complementation group A)
- GATA3 (GATA binding protein 3)
- FGFR1 (fibroblast growth factor receptor 1)
- MCPH1 (microcephalin 1)
- CD96 (CD96 molecule)
- MBTPS2 (membrane bound transcription factor peptidase, site 2)
- BCOR (BCL6 corepressor)
- DHCR7 (7-dehydrocholesterol reductase)
- WDR11 (WD repeat domain 11)
- GTF2IRD1 (GTF2I repeat domain containing 1)
- FAT4 (FAT atypical cadherin 4)
- SMARCE1 (SWI/SNF related BAF chromatin remodeling complex subunit E1)
- FGF20 (fibroblast growth factor 20)
- TBL2 (transducin beta like 2)

Set: renal hypoplasia/aplasia
Absence or underdevelopment of the kidney. (Human Phenotype Ontology, HP_0008678)
Link: http://compbio.charite.de/hpoweb/showterm?id=HP:0008678
